Organism: Homo sapiens
Source: miEAA, KEGG mature

microRNAs (470):
hsa-let-7b-5p, hsa-let-7e-5p, hsa-miR-1-3p, hsa-miR-100-5p, hsa-miR-101-3p, hsa-miR-106a-3p, hsa-miR-106a-5p, hsa-miR-106b-5p, hsa-miR-10a-5p, hsa-miR-10b-5p, hsa-miR-122-5p, hsa-miR-1226-3p, hsa-miR-1226-5p, hsa-miR-1233-5p, hsa-miR-1234-3p, hsa-miR-1237-5p, hsa-miR-124-3p, hsa-miR-1247-3p, hsa-miR-1251-3p, hsa-miR-125b-5p, hsa-miR-1262, hsa-miR-1267, hsa-miR-1268a, hsa-miR-1268b, hsa-miR-1273h-5p,
hsa-miR-1276, hsa-miR-1277-5p, hsa-miR-128-3p, hsa-miR-1299, hsa-miR-1301-3p, hsa-miR-1304-5p, hsa-miR-1306-5p, hsa-miR-1307-3p, hsa-miR-130a-5p, hsa-miR-132-3p, hsa-miR-1323, hsa-miR-134-3p, hsa-miR-141-3p, hsa-miR-141-5p, hsa-miR-142-3p, hsa-miR-143-5p, hsa-miR-144-5p, hsa-miR-147a, hsa-miR-148a-3p, hsa-miR-148b-3p, hsa-miR-150-5p, hsa-miR-152-3p, hsa-miR-1537-5p, hsa-miR-1587, hsa-miR-15a-5p,
hsa-miR-15b-5p, hsa-miR-16-5p, hsa-miR-17-5p, hsa-miR-1825, hsa-miR-1827, hsa-miR-186-3p, hsa-miR-186-5p, hsa-miR-18a-3p, hsa-miR-18a-5p, hsa-miR-190a-3p, hsa-miR-191-5p, hsa-miR-1910-3p, hsa-miR-192-5p, hsa-miR-193b-3p, hsa-miR-195-5p, hsa-miR-1972, hsa-miR-1976, hsa-miR-199a-5p, hsa-miR-199b-5p, hsa-miR-19b-3p, hsa-miR-200a-3p, hsa-miR-203a-3p, hsa-miR-204-3p, hsa-miR-205-3p, hsa-miR-20a-5p,
hsa-miR-20b-5p, hsa-miR-21-5p, hsa-miR-212-3p, hsa-miR-215-5p, hsa-miR-216a-3p, hsa-miR-218-5p, hsa-miR-2276-5p, hsa-miR-2278, hsa-miR-23a-3p, hsa-miR-23b-3p, hsa-miR-23c, hsa-miR-24-3p, hsa-miR-2467-3p, hsa-miR-25-3p, hsa-miR-26b-5p, hsa-miR-296-3p, hsa-miR-298, hsa-miR-302a-3p, hsa-miR-302b-3p, hsa-miR-302c-3p, hsa-miR-302c-5p, hsa-miR-302d-3p, hsa-miR-302e, hsa-miR-30a-3p, hsa-miR-30a-5p,
hsa-miR-30b-3p, hsa-miR-30b-5p, hsa-miR-30c-1-3p, hsa-miR-30c-2-3p, hsa-miR-30c-5p, hsa-miR-30d-3p, hsa-miR-30d-5p, hsa-miR-30e-3p, hsa-miR-30e-5p, hsa-miR-3120-3p, hsa-miR-3126-5p, hsa-miR-3127-3p, hsa-miR-3133, hsa-miR-3135b, hsa-miR-3147, hsa-miR-3153, hsa-miR-3160-3p, hsa-miR-3182, hsa-miR-3185, hsa-miR-3194-3p, hsa-miR-32-5p, hsa-miR-320a-3p, hsa-miR-323a-5p, hsa-miR-329-3p, hsa-miR-331-3p,
hsa-miR-335-3p, hsa-miR-335-5p, hsa-miR-339-5p, hsa-miR-34a-5p, hsa-miR-3606-3p, hsa-miR-361-3p, hsa-miR-3612, hsa-miR-3616-5p, hsa-miR-362-3p, hsa-miR-3620-5p, hsa-miR-363-3p, hsa-miR-3652, hsa-miR-3658, hsa-miR-3662, hsa-miR-3664-3p, hsa-miR-3665, hsa-miR-367-3p, hsa-miR-367-5p, hsa-miR-3681-3p, hsa-miR-3689a-3p, hsa-miR-3689b-3p, hsa-miR-3689c, hsa-miR-372-3p, hsa-miR-373-3p, hsa-miR-375-3p,
hsa-miR-377-5p, hsa-miR-378a-3p, hsa-miR-378b, hsa-miR-378c, hsa-miR-378d, hsa-miR-378e, hsa-miR-378f, hsa-miR-378h, hsa-miR-378i, hsa-miR-382-5p, hsa-miR-3914, hsa-miR-3924, hsa-miR-3925-3p, hsa-miR-3929, hsa-miR-3978, hsa-miR-410-3p, hsa-miR-422a, hsa-miR-424-5p, hsa-miR-4257, hsa-miR-4259, hsa-miR-4263, hsa-miR-4267, hsa-miR-4268, hsa-miR-4276, hsa-miR-4283,
hsa-miR-4290, hsa-miR-4300, hsa-miR-4302, hsa-miR-4313, hsa-miR-4315, hsa-miR-4328, hsa-miR-4421, hsa-miR-4423-5p, hsa-miR-4430, hsa-miR-4433a-3p, hsa-miR-4434, hsa-miR-4436b-3p, hsa-miR-4438, hsa-miR-4445-5p, hsa-miR-4469, hsa-miR-4473, hsa-miR-4474-3p, hsa-miR-4477a, hsa-miR-4478, hsa-miR-4487, hsa-miR-4488, hsa-miR-4510, hsa-miR-4516, hsa-miR-452-3p, hsa-miR-4524a-5p,
hsa-miR-4524b-5p, hsa-miR-4528, hsa-miR-4531, hsa-miR-4533, hsa-miR-4537, hsa-miR-4539, hsa-miR-4632-5p, hsa-miR-4633-3p, hsa-miR-4635, hsa-miR-4638-3p, hsa-miR-4638-5p, hsa-miR-4642, hsa-miR-4643, hsa-miR-4645-5p, hsa-miR-4646-5p, hsa-miR-4648, hsa-miR-4649-3p, hsa-miR-4654, hsa-miR-4659a-3p, hsa-miR-4659b-3p, hsa-miR-466, hsa-miR-4668-3p, hsa-miR-4668-5p, hsa-miR-4673, hsa-miR-4674,
hsa-miR-4680-5p, hsa-miR-4684-3p, hsa-miR-4684-5p, hsa-miR-4685-5p, hsa-miR-4687-3p, hsa-miR-4688, hsa-miR-4690-5p, hsa-miR-4691-3p, hsa-miR-4691-5p, hsa-miR-4695-5p, hsa-miR-4697-5p, hsa-miR-4701-3p, hsa-miR-4704-3p, hsa-miR-4709-3p, hsa-miR-4722-3p, hsa-miR-4722-5p, hsa-miR-4724-5p, hsa-miR-4731-5p, hsa-miR-4732-3p, hsa-miR-4747-5p, hsa-miR-4757-5p, hsa-miR-4766-5p, hsa-miR-4768-3p, hsa-miR-4769-5p, hsa-miR-4772-3p,
hsa-miR-4782-5p, hsa-miR-4789-3p, hsa-miR-4789-5p, hsa-miR-4793-5p, hsa-miR-4795-5p, hsa-miR-483-3p, hsa-miR-484, hsa-miR-485-3p, hsa-miR-485-5p, hsa-miR-486-3p, hsa-miR-493-3p, hsa-miR-495-5p, hsa-miR-497-5p, hsa-miR-5003-5p, hsa-miR-500a-3p, hsa-miR-500a-5p, hsa-miR-5010-3p, hsa-miR-5011-5p, hsa-miR-503-5p, hsa-miR-504-3p, hsa-miR-505-5p, hsa-miR-508-5p, hsa-miR-5089-5p, hsa-miR-510-3p, hsa-miR-512-3p,
hsa-miR-513a-3p, hsa-miR-513a-5p, hsa-miR-513b-5p, hsa-miR-513c-3p, hsa-miR-513c-5p, hsa-miR-514b-5p, hsa-miR-516b-5p, hsa-miR-5186, hsa-miR-5190, hsa-miR-5196-3p, hsa-miR-5196-5p, hsa-miR-519a-3p, hsa-miR-519b-3p, hsa-miR-519c-3p, hsa-miR-519d-3p, hsa-miR-520a-3p, hsa-miR-520b-3p, hsa-miR-520c-3p, hsa-miR-520d-3p, hsa-miR-520d-5p, hsa-miR-520e-3p, hsa-miR-520f-3p, hsa-miR-520g-3p, hsa-miR-520h, hsa-miR-524-5p,
hsa-miR-526b-3p, hsa-miR-526b-5p, hsa-miR-539-3p, hsa-miR-539-5p, hsa-miR-548a-3p, hsa-miR-548ag, hsa-miR-548ai, hsa-miR-548aj-5p, hsa-miR-548ao-5p, hsa-miR-548ar-3p, hsa-miR-548ax, hsa-miR-548az-3p, hsa-miR-548az-5p, hsa-miR-548ba, hsa-miR-548c-3p, hsa-miR-548e-3p, hsa-miR-548f-3p, hsa-miR-548f-5p, hsa-miR-548g-5p, hsa-miR-548l, hsa-miR-548n, hsa-miR-548o-3p, hsa-miR-548p, hsa-miR-548t-5p, hsa-miR-548v,
hsa-miR-548x-5p, hsa-miR-558, hsa-miR-5582-3p, hsa-miR-5585-5p, hsa-miR-5589-3p, hsa-miR-5589-5p, hsa-miR-5591-5p, hsa-miR-562, hsa-miR-5683, hsa-miR-5691, hsa-miR-5692a, hsa-miR-5693, hsa-miR-5698, hsa-miR-5699-3p, hsa-miR-570-5p, hsa-miR-5703, hsa-miR-5706, hsa-miR-573, hsa-miR-574-5p, hsa-miR-576-5p, hsa-miR-592, hsa-miR-593-3p, hsa-miR-597-5p, hsa-miR-6074, hsa-miR-6075,
hsa-miR-6077, hsa-miR-6086, hsa-miR-6090, hsa-miR-6124, hsa-miR-6126, hsa-miR-6127, hsa-miR-6129, hsa-miR-6130, hsa-miR-6133, hsa-miR-615-3p, hsa-miR-617, hsa-miR-619-5p, hsa-miR-627-3p, hsa-miR-636, hsa-miR-637, hsa-miR-642a-5p, hsa-miR-644a, hsa-miR-646, hsa-miR-6499-3p, hsa-miR-650, hsa-miR-6500-5p, hsa-miR-6501-5p, hsa-miR-6504-3p, hsa-miR-6505-3p, hsa-miR-6506-5p,
hsa-miR-651-3p, hsa-miR-6511a-5p, hsa-miR-6512-3p, hsa-miR-654-3p, hsa-miR-657, hsa-miR-665, hsa-miR-6720-5p, hsa-miR-6721-5p, hsa-miR-6726-5p, hsa-miR-6727-3p, hsa-miR-6728-3p, hsa-miR-6733-5p, hsa-miR-6734-5p, hsa-miR-6735-5p, hsa-miR-6736-3p, hsa-miR-6736-5p, hsa-miR-6739-5p, hsa-miR-6743-5p, hsa-miR-6744-3p, hsa-miR-6747-3p, hsa-miR-6749-3p, hsa-miR-6753-5p, hsa-miR-6756-3p, hsa-miR-6758-5p, hsa-miR-6765-5p,
hsa-miR-6767-3p, hsa-miR-6778-3p, hsa-miR-6778-5p, hsa-miR-6779-5p, hsa-miR-6780a-3p, hsa-miR-6780a-5p, hsa-miR-6788-5p, hsa-miR-6789-3p, hsa-miR-6792-3p, hsa-miR-6801-3p, hsa-miR-6805-3p, hsa-miR-6807-5p, hsa-miR-6808-5p, hsa-miR-6810-3p, hsa-miR-6818-3p, hsa-miR-6818-5p, hsa-miR-6827-5p, hsa-miR-6828-3p, hsa-miR-6834-5p, hsa-miR-6837-5p, hsa-miR-6838-5p, hsa-miR-6845-3p, hsa-miR-6846-3p, hsa-miR-6846-5p, hsa-miR-6847-3p,
hsa-miR-6848-5p, hsa-miR-6849-3p, hsa-miR-6856-5p, hsa-miR-6859-3p, hsa-miR-6864-5p, hsa-miR-6867-5p, hsa-miR-6870-3p, hsa-miR-6875-3p, hsa-miR-6875-5p, hsa-miR-6878-3p, hsa-miR-6879-5p, hsa-miR-6884-5p, hsa-miR-6885-3p, hsa-miR-6892-3p, hsa-miR-6893-5p, hsa-miR-6895-3p, hsa-miR-7-1-3p, hsa-miR-7-2-3p, hsa-miR-7107-5p, hsa-miR-7109-3p, hsa-miR-7114-5p, hsa-miR-7151-3p, hsa-miR-7151-5p, hsa-miR-7160-5p, hsa-miR-744-3p,
hsa-miR-766-3p, hsa-miR-767-3p, hsa-miR-767-5p, hsa-miR-7843-5p, hsa-miR-7856-5p, hsa-miR-7974, hsa-miR-7977, hsa-miR-8068, hsa-miR-8084, hsa-miR-8485, hsa-miR-876-3p, hsa-miR-887-5p, hsa-miR-889-5p, hsa-miR-920, hsa-miR-92a-3p, hsa-miR-92b-3p, hsa-miR-93-5p, hsa-miR-940, hsa-miR-941, hsa-miR-99a-5p

microRNA set: Glycosaminoglycan biosynthesis - heparan sulfate / heparin
